Set: BB49-HNC
Species: Homo sapiens
Database: Harmonizome dataset COSMIC Cell Line Gene Mutation Profiles
Set type: cell line
Association: gene-cell line associations by mutation of gene in cell line
Measurement: gene mutation by data aggregation

Genes (221):
ABCA8, ABHD3, ACSL6, ADAMTS5, AFG2B, AFM, ANGPT4, ANKRD36, APC, APLP1, ARFGAP1, ARHGEF37, ASCC2, ASGR2, ATRN, BLTP1, CACNA1B, CACNA2D1, CAPN14, CASP8, CASZ1, CCDC30, CCDC82, CCSER2, CD5L,
CDH12, CDH15, CDH6, CEACAM18, CEACAM4, CEP43, CHD4, CHD8, CHRNB4, CLTC, CNOT3, CNPPD1, COL15A1, CSPG4, CXCR4, CXXC1, DBF4, DIDO1, DIXDC1, DLK1, DMBX1, DNAH3, DNAH5, DNAH6, EFCAB6,
EIF2AK1, EP400, ERBB3, F12, F3, F8, FAM47A, FAM91A1, FARSB, FAS, FHL5, FMR1NB, FOXO4, GABRA3, GALNT13, GCNT4, GGH, GIMAP4, GLB1L2, GOLGA2, GPATCH8, GRIA2, GSPT1, HCN1, HDAC6,
HFE, HOMEZ, HRAS, HS2ST1, HTR1A, ICAM3, IL17RA, IRS1, IRS2, ITPR2, KIRREL1, KRT83, KRTAP5-2, L3MBTL1, LAD1, LAT, LDB3, LOXHD1, LRIF1, LRRC7, LRRK2, LTA4H, LZTR1, MAGED2, MAN2C1,
MAP3K1, MAP3K6, MAPK9, MBNL2, MGA, MPST, MROH2B, MRPL3, MSC, MTX1, MUC4, MYCT1, MYH9, NAV2, NBPF15, NELFCD, NEMP2, NEXN, NFE2L2, NGF, NHLRC2, NIPSNAP1, NLGN1, NLRP13, NLRP6,
NOS3, NOTCH4, NPC1L1, NRP2, NRXN1, NSUN6, NTNG1, NUAK1, OR10H2, OR2J2, OR51L1, OTOA, OTUD3, PACS2, PAX2, PCDH11X, PCDH15, PCDH19, PDK3, PDS5B, PDXDC1, PGK2, PI15, PIEZO1, PIK3CA,
PKD1L1, PKHD1, PLCB4, PLEKHG4, POFUT2, PPM1D, PPT1, PPY, PROM1, PRPF4, PTPN12, PTPRT, PUDP, PUSL1, REV1, RGMA, RGS6, RHCE, RHOT2, SEC16A, SEL1L3, SELPLG, SLC17A4, SLC24A5, SLC25A23,
SLC40A1, SLC4A1, SLC7A8, SLC8A1, SLITRK4, SP8, SPEM1, TAAR5, TAGLN, TANC2, TBCK, TCTN2, TENM1, TEX13A, TGFB1, TGM2, THSD7A, TLR4, TM9SF1, TMEM170B, TNRC18, TNRC6B, TPD52, TPSD1, TRMT44,
TSC2, TTBK1, TTC17, TTLL3, UCN, UGT2B7, USP6, VPS13C, VPS13D, WARS2, WDR46, WDR76, XKRX, XRCC6, ZFP69B, ZMIZ1, ZNF224, ZNF23, ZNF366, ZNF71, ZNF813
